Organism: Xenopus tropicalis
Source: Gene Ontology annotations
Aspect: cellular component
Evidence codes: IBA biological aspect of ancestor; IEA electronic annotation

Genes annotated directly (3):
- actr2: part of, IBA
- actr3 (ARP3 actin-related protein 3 homolog): part of, IBA
- LOC100488540 (actin-related protein 2/3 complex subunit 1A-B): part of, IEA

Genes annotated directly: part of, IEA; IBA (7):
arpc1a, arpc1b, arpc2, arpc3, arpc4, arpc5, arpc5l

GO term: Arp2/3 protein complex
A stable protein complex that contains two actin-related proteins, Arp2 and Arp3, and five novel proteins (ARPC1-5), and functions in the nucleation of branched actin filaments.
Identifier: GO:0005885
Parent terms: is a protein-containing complex; part of actin cytoskeleton
